Organism: Homo sapiens
Source: Harmonizome dataset GAD Gene-Disease Associations
Set type: disease
Association: gene-disease associations curated from genetic association studies
Measurement: genetic association by data aggregation from genome-wide association and other genetic association studies

Genes (7):
ERCC1, ALDH2, XPA, CYP2A6, MGMT, ERCC2, ADH1B

Set: carcinoma, squamous cell; esophageal neoplasms; neoplasm metastasis; oesophageal neoplasm; squamous cell carcinoma
disease cluster belonging to disease group cancer (Genetic Association Database)
